Tceb3 (elongin A)
Mus musculus, RegNetwork

Targets (46):
- Polr2g (polymerase (RNA) II (DNA directed) polypeptide G)
- Ctr9 (CTR9 homolog, Paf1/RNA polymerase II complex component)
- Gtf2f2 (general transcription factor IIF, polypeptide 2)
- Elp2 (elongator acetyltransferase complex subunit 2)
- Leo1 (Leo1, Paf1/RNA polymerase II complex component)
- Ncbp2 (nuclear cap binding protein subunit 2)
- Supt4a (SPT4A, DSIF elongation factor subunit)
- Ercc3 (excision repair cross-complementing rodent repair deficiency, complementation group 3)
- Pex2 (peroxisomal biogenesis factor 2)
- Elob (elongin B)
- Ercc6 (excision repair cross-complementing rodent repair deficiency, complementation group 6)
- Polr2d (polymerase (RNA) II (DNA directed) polypeptide D)
- Polr2l (polymerase (RNA) II (DNA directed) polypeptide L)
- Polr2b (polymerase (RNA) II (DNA directed) polypeptide B)
- Polr2j (polymerase (RNA) II (DNA directed) polypeptide J)
- Gtf2h4 (general transcription factor II H, polypeptide 4)
- Tcea1 (transcription elongation factor A (SII) 1)
- Polr2k (polymerase (RNA) II (DNA directed) polypeptide K)
- Ccnh (cyclin H)
- Foxb1 (forkhead box B1)
- Nufip1 (nuclear FMR1 interacting protein 1)
- Nelfb (negative elongation factor complex member B)
- Ccnt1 (cyclin T1)
- Gtf2h3 (general transcription factor IIH, polypeptide 3)
- Rtf1 (RTF1, Paf1/RNA polymerase II complex component)
- Elp1 (elongator complex protein 1)
- Polr2f (polymerase (RNA) II (DNA directed) polypeptide F)
- Mnat1 (menage a trois 1)
- Gtf2f1 (general transcription factor IIF, polypeptide 1)
- Skic8 (SKI8 subunit of superkiller complex)
- Ncbp1 (nuclear cap binding protein subunit 1)
- Polr2h (polymerase (RNA) II (DNA directed) polypeptide H)
- Ctdp1 (CTD phosphatase subunit 1)
- Polr2a (polymerase (RNA) II (DNA directed) polypeptide A)
- Polr2i (polymerase (RNA) II (DNA directed) polypeptide I)
- Cdk7 (cyclin dependent kinase 7)
- Nelfe (negative elongation factor complex member E, Rdbp)
- Ell2 (elongation factor for RNA polymerase II 2)
- Supt5 (suppressor of Ty 5, DSIF elongation factor subunit)
- Ercc2 (excision repair cross-complementing rodent repair deficiency, complementation group 2)
- Elp3 (elongator acetyltransferase complex subunit 3)
- Polr2e (polymerase (RNA) II (DNA directed) polypeptide E)
- Eloc (elongin C)
- Ccnl1 (cyclin L1)
- Ell (elongation factor RNA polymerase II)
- Paf1 (Paf1, RNA polymerase II complex component)
